Organism: Escherichia coli K-12
Source: Gene Ontology annotations
Aspect: biological process
Evidence codes: IEA electronic annotation

Genes annotated directly (2):
- metJ (DNA-binding transcriptional repressor MetJ): involved in, IEA
- metF (5,10-methylenetetrahydrofolate reductase): involved in, IEA

Further genes annotated to more specific terms (9):
- mmuM (homocysteine S-methyltransferase)
- metE (cobalamin-independent homocysteine transmethylase)
- asd (aspartate-semialdehyde dehydrogenase)
- thrA (fused aspartate kinase/homoserine dehydrogenase 1)
- metH (cobalamin-dependent methionine synthase)
- metL (fused aspartate kinase/homoserine dehydrogenase 2)
- mtn (5'-methylthioadenosine/S-adenosylhomocysteine nucleosidase)
- metK (methionine adenosyltransferase)
- metA (homoserine O-succinyltransferase)

GO term: L-methionine metabolic process
The chemical reactions and pathways involving L-methionine (2-amino-4-(methylthio)butanoic acid), a sulfur-containing, essential amino acid found in peptide linkage in proteins.
Identifier: GO:0006555
Synonyms: methionine metabolism
Parent terms: is a sulfur amino acid metabolic process; is a proteinogenic amino acid metabolic process
Child terms with annotated genes: L-methionine cycle (2); L-methionine biosynthetic process (8)
